GO0042981 regulation of apoptotic process
Rattus norvegicus, miEAA, miRWalk GO mature

microRNAs (16):
- rno-miR-34a-5p
- rno-miR-30b-5p
- rno-miR-30d-5p
- rno-miR-18a-5p
- rno-miR-30c-5p
- rno-miR-96-5p
- rno-let-7a-5p
- rno-miR-15b-5p
- rno-miR-222-3p
- rno-miR-30a-5p
- rno-miR-16-5p
- rno-miR-30e-5p
- rno-miR-1-3p
- rno-miR-182
- rno-miR-221-3p
- rno-miR-292-5p
